Organism: Homo sapiens
Source: Human Phenotype Ontology gene annotations

Genes with this phenotype in their diseases (37):
- ACSL4 (acyl-CoA synthetase long chain family member 4): Alport syndrome-intellectual disability-midface hypoplasia-elliptocytosis syndrome (ORPHA:86818, very frequent)
- ADAMTS13 (ADAM metallopeptidase with thrombospondin type 1 motif 13): congenital thrombotic thrombocytopenic purpura (OMIM:274150)
- AMMECR1 (AMMECR nuclear protein 1): Alport syndrome-intellectual disability-midface hypoplasia-elliptocytosis syndrome (ORPHA:86818, very frequent)
- APOA1 (apolipoprotein A1): (OMIM:620657, 1/1)
- BRCA2 (BRCA2 DNA repair associated): Nephroblastoma (ORPHA:654, occasional)
- CFHR5 (complement factor H related 5): C3 glomerulonephritis (OMIM:614809, 22/22)
- CLCN5 (Cl-/H+ antiporter 5): X-linked nephrolithiasis type I (OMIM:310468); low molecular weight proteinuria with hypercalciuric nephrocalcinosis (OMIM:308990); Dent disease type 1 (OMIM:300009)
- CLDN16 (claudin 16): renal hypomagnesemia 3 (OMIM:248250, 6/25)
- COL4A3 (collagen type IV alpha 3 chain): autosomal dominant Alport syndrome (OMIM:104200, 7/7); Benign Familial Hematuria 2 (OMIM:620320, 9/9); Alport syndrome 3b, autosomal recessive (OMIM:620536, 6/6); 1 more
- COL4A4 (collagen type IV alpha 4 chain): X-linked Alport syndrome (OMIM:301050)
- COL4A5 (collagen type IV alpha 5 chain): X-linked Alport syndrome (ORPHA:88917, very frequent); X-linked Alport syndrome (OMIM:301050)
- CTNS (cystinosin, lysosomal cystine transporter): nephropathic cystinosis (OMIM:219800); Juvenile nephropathic cystinosis (ORPHA:411634, occasional)
- CTR9 (CTR9 component of Paf1/RNA polymerase II complex): Nephroblastoma (ORPHA:654, occasional)
- CUBN (cubilin): Imerslund-Grasbeck syndrome type 1 (OMIM:261100, 1/1)
- DIS3L2 (DIS3 like 3'-5' exoribonuclease 2): Nephroblastoma (ORPHA:654, occasional)
- F2 (coagulation factor II, thrombin): Congenital factor II deficiency (ORPHA:325, occasional)
- FN1 (fibronectin 1): Fibronectin glomerulopathy (ORPHA:84090, very frequent); glomerulopathy with fibronectin deposits 2 (OMIM:601894, 3/6)
- GPC3 (glypican 3): Nephroblastoma (ORPHA:654, occasional)
- H19 (H19 imprinted maternally expressed transcript): Nephroblastoma (ORPHA:654, occasional)
- INF2 (inverted formin 2): focal segmental glomerulosclerosis 5 (OMIM:613237)
- KCNE5 (potassium voltage-gated channel subfamily E regulatory subunit 5): Alport syndrome-intellectual disability-midface hypoplasia-elliptocytosis syndrome (ORPHA:86818, very frequent)
- LMNB2 (lamin B2): Acquired partial lipodystrophy (ORPHA:79087, occasional)
- LMX1B (LIM homeobox transcription factor 1 beta): Nail-patella-like renal disease (ORPHA:2613, very frequent)
- LPIN2 (lipin 2): Majeed syndrome (ORPHA:77297, occasional)
- NOS1AP (nitric oxide synthase 1 adaptor protein): nephrotic syndrome, type 22 (OMIM:619155, 2/2)
- NUP85 (nucleoporin 85): nephrotic syndrome, type 17 (OMIM:618176, 4/4)
- OAS2 (2'-5'-oligoadenylate synthetase 2): autoimmune interstitial lung, joint, and kidney disease (OMIM:621409, 1/1)
- PAX2 (paired box 2): Renal hypoplasia, bilateral (ORPHA:97362, occasional)
- PBX1 (PBX homeobox 1): Renal hypoplasia, bilateral (ORPHA:97362, occasional)
- POU6F2 (POU class 6 homeobox 2): Nephroblastoma (ORPHA:654, occasional)
- PRODH2 (proline dehydrogenase 2): hydroxyprolinemia (OMIM:237000)
- REST (RE1 silencing transcription factor): Nephroblastoma (ORPHA:654, occasional)
- SLC37A4 (solute carrier family 37 member 4): congenital disorder of glycosylation, type IIw (OMIM:619525, 1/1)
- SMARCAL1 (SNF2 related chromatin remodeling annealing helicase 1): Schimke immuno-osseous dysplasia (ORPHA:1830, occasional)
- TRIM28 (tripartite motif containing 28): Nephroblastoma (ORPHA:654, occasional)
- TRIP13 (thyroid hormone receptor interactor 13): Nephroblastoma (ORPHA:654, occasional)
- WT1 (WT1 transcription factor): Nephroblastoma (ORPHA:654, occasional)

Phenotype: Microscopic hematuria
Microscopic hematuria detected by dipstick or microscopic examination of the urine.
Identifier: HP:0002907
Synonyms: Microhematuria; Occult hematuria; Small amount of blood in urine
Parent terms: is a Hematuria
